Escherichia coli O127:H6 str. E2348/69: curated Gene Ontology annotations
Source: UniProt-GOA
Evidence codes: EXP inferred from experiment; IC inferred by curator; IDA direct assay; IMP mutant phenotype; IPI physical interaction; ISS sequence or structural similarity; TAS traceable author statement

cell-cell adhesion (biological process, GO:0098609)
- eae (Intimin): involved in, IDA PMID:2172966

glycerol metabolic process (biological process, GO:0006071)
- glpK (Glycerol kinase): involved in, ISS

positive regulation of DNA-templated transcription initiation (biological process, GO:2000144)
- ecpR (HTH-type transcriptional regulator EcpR): involved in, IMP PMID:22797761

proteolysis (biological process, GO:0006508)
- espC (Serine protease EspC): involved in, TAS

response to acidic pH (biological process, GO:0010447)
- gapA (Glyceraldehyde-3-phosphate dehydrogenase): NOT involved in, IDA PMID:17449317

response to alkaline pH (biological process, GO:0010446)
- gapA: NOT involved in, IDA PMID:17449317

response to cold (biological process, GO:0009409)
- gapA: involved in, IDA PMID:17449317

symbiont-mediated disruption of host tissue (biological process, GO:0141146)
- eae: involved in, IDA PMID:2172966; involved in, IDA PMID:10835344
- espC: involved in, EXP PMID:11119520; involved in, EXP PMID:15155671

symbiont-mediated suppression of host NF-kappaB cascade (biological process, GO:0085034)
- nleE (Cysteine S-methyltransferase NleE): involved in, IDA PMID:20485572; involved in, IDA PMID:20126447
- nleB1 (Protein-arginine N-acetylglucosaminyltransferase NleB1): involved in, IDA PMID:22144899

symbiont-mediated suppression of host programmed cell death (biological process, GO:0052041)
- nleB1: involved in, IDA PMID:22144899

bacterial extracellular vesicle (cellular component, GO:0097691)
- gapA: NOT located in, IDA PMID:17449317

cell outer membrane (cellular component, GO:0009279)
- eae: located in, IDA PMID:2172966; located in, IDA PMID:10835344

cell surface (cellular component, GO:0009986)
- eae: located in, IC PMID:33277518
- sctB (Type 3 secretion system translocon protein SctB): located in, ISS
- gapA: located in, IDA PMID:17449317

extracellular region (cellular component, GO:0005576)
- nleE: located in, EXP PMID:17984206
- nleB1: located in, ISS
- nleB2 (Protein-arginine N-acetylglucosaminyltransferase NleB2): located in, ISS
- espC: located in, TAS
- sctB: located in, ISS
- gapA: located in, IDA PMID:17449317

host cell (cellular component, GO:0043657)
- nleB2: located in, ISS

host cell cytoplasm (cellular component, GO:0030430)
- nleB1: is active in, IDA PMID:32432056

host cell nucleus (cellular component, GO:0042025)
- nleE: is active in, IDA PMID:17984206

3'-5' DNA helicase activity (molecular function, GO:0043138)
- recG (ATP-dependent DNA helicase RecG): enables, ISS

ATP hydrolysis activity (molecular function, GO:0016887)
- recG: enables, ISS

GTPase activity (molecular function, GO:0003924)
- bipA (Large ribosomal subunit assembly factor BipA): enables, EXP PMID:9622352

SH2 domain binding (molecular function, GO:0042169)
- tir (Translocated intimin receptor Tir): enables, EXP (has input UniProtKB:P29350) PMID:38351154; enables, EXP PMID:38351154

chitin binding (molecular function, GO:0008061)
- eae: NOT enables, IDA PMID:25353290

glyceraldehyde-3-phosphate dehydrogenase (NAD+) (phosphorylating) activity (molecular function, GO:0004365)
- gapA: enables, IDA PMID:17449317

glycerol kinase activity (molecular function, GO:0004370)
- glpK: enables, ISS

identical protein binding (molecular function, GO:0042802)
- eae: enables, IDA PMID:25353290

lipid binding (molecular function, GO:0008289)
- tir: enables, EXP (has input ChEBI:45240) PMID:38351154

magnesium ion binding (molecular function, GO:0000287)
- cof (HMP-PP phosphatase): enables, ISS

manganese ion binding (molecular function, GO:0030145)
- nleB1: enables, IDA PMID:30979585

peptidoglycan binding (molecular function, GO:0042834)
- eae: enables, IDA PMID:25353290

phosphatase activity (molecular function, GO:0016791)
- cof: enables, ISS

protein binding (molecular function, GO:0005515)
- nleE: enables, IPI with UniProtKB:Q8N5C8-1 PMID:22158122; enables, IPI with UniProtKB:Q9NYJ8 PMID:22158122
- eae: enables, IPI with UniProtKB:B7UM99 PMID:10835344; enables, IPI with UniProtKB:B7UM99 PMID:10890451
- escF (T3SS structure protein EscF): enables, IPI with UniProtKB:O52142 PMID:22923600
- nleB1: enables, IPI with UniProtKB:Q15628 PMID:23955153; enables, IPI with UniProtKB:Q13158 PMID:24025841; enables, IPI with UniProtKB:Q13546 PMID:24025841
- E2348C_3947 (T3SS component): enables, IPI with UniProtKB:B7UMB3 PMID:22447907
- map (LEE-encoded effector Map): enables, IPI with UniProtKB:Q15599 (occurs in mitochondrion) PMID:20618342
- espF (LEE-encoded effector EspF): enables, IPI with UniProtKB:Q9Y5X1 PMID:16585770
- E2348C_1442 (T3SS secreted effector NleA/EspI homolog): enables, IPI with UniProtKB:Q15599 (occurs in plasma membrane) PMID:17979986; enables, IPI with UniProtKB:Q15599 (occurs in plasma membrane) PMID:20618342
- sepQ (T3SS structure protein SepQ): enables, IPI with UniProtKB:B7UGF2 PMID:21804003; enables, IPI with UniProtKB:B7UMA6 PMID:21804003
- espD (Translocon EspD): enables, IPI with UniProtKB:B7UM94 PMID:21498649; enables, IPI with UniProtKB:Q05129 PMID:21498649
- escC (Type 3 secretion system secretin): enables, IPI with UniProtKB:B7UMA5 PMID:22447907
- espA (Translocon EspA): enables, IPI with UniProtKB:B7UM93 PMID:21498649
- sctB: enables, IPI with UniProtKB:B7UM93 PMID:21498649
- E2348C_2638 (Uncharacterized protein): enables, IPI with UniProtKB:B7UMA3 PMID:21804003; enables, IPI with UniProtKB:B7UMA6 PMID:21804003
- escU (T3SS structure protein EscU): enables, IPI with UniProtKB:O52142 PMID:22923600
- escN (protein-secreting ATPase): enables, IPI with UniProtKB:B7UGF2 PMID:21804003; enables, IPI with UniProtKB:B7UMA3 PMID:21804003
- tir: enables, IPI with UniProtKB:P21244 PMID:10510232; enables, IPI with UniProtKB:P21244 PMID:12904549; enables, IPI with UniProtKB:P05783 (occurs in cytoplasm; occurs in membrane; occurs in cell projection) PMID:14710194
- cesT (Tir chaperone): enables, IPI with UniProtKB:B7UM99 PMID:10510232; enables, IPI with UniProtKB:B7UM99 PMID:12904549; enables, IPI with UniProtKB:O52142 PMID:22923600

protein homodimerization activity (molecular function, GO:0042803)
- eae: enables, IDA PMID:25353290
- hemF (Oxygen-dependent coproporphyrinogen-III oxidase): enables, ISS

protein-arginine N-acetylglucosaminyltransferase activity (molecular function, GO:0106362)
- nleB1: enables, IDA (has input UniProtKB:Q15628) PMID:32432056; enables, IDA (has input UniProtKB:Q13158; has input UniProtKB:Q93038; has input UniProtKB:P19438; has input UniProtKB:P25445; has input UniProtKB:Q15628) PMID:30979585; enables, IDA (part of symbiont-mediated perturbation of host programmed cell death; has input UniProtKB:Q13158) PMID:28522607
- nleB2: enables, EXP PMID:23955153

protein-cysteine methyltransferase activity (molecular function, GO:0106363)
- nleE: enables, IDA (has input UniProtKB:Q8N5C8; has input UniProtKB:Q5FWF4; has input UniProtKB:Q9NYJ8) PMID:25412445; enables, IDA (has input UniProtKB:Q8N5C8; has input UniProtKB:Q5FWF4; has input UniProtKB:Q9NYJ8) PMID:27445336; enables, IDA (part of symbiont-mediated suppression of host NF-kappaB cascade; has input UniProtKB:Q9NYJ8; has input UniProtKB:Q8N5C8; negatively regulates K63-linked polyubiquitin modification-dependent protein binding) PMID:22158122

protein-folding chaperone binding (molecular function, GO:0051087)
- tir: enables, EXP PMID:30118511; enables, IPI with UniProtKB:P21244 PMID:30118511

ribonucleoside triphosphate phosphatase activity (molecular function, GO:0017111)
- yjjX (Inosine/xanthosine triphosphatase): enables, ISS

serine-type endopeptidase activity (molecular function, GO:0004252)
- espC: enables, TAS

toxin activity (molecular function, GO:0090729)
- nleE: enables, IDA PMID:27445336; enables, IDA PMID:25412445; enables, IDA PMID:22158122
- nleB1: enables, IDA PMID:30979585; enables, IDA PMID:23955153; enables, IDA PMID:30125331
